Cutis laxa with severe pulmonary, gastrointestinal and urinary anomalies ORPHA:221145
Homo sapiens, Enrichr library Orphanet Augmented 2021

Set type: genes associated with a disease
Resource: http://www.orphadata.org/

Genes (101):
- SCARF2 (scavenger receptor class F member 2)
- IDUA (alpha-L-iduronidase)
- MAP2K2 (mitogen-activated protein kinase kinase 2)
- PRR12 (proline rich 12)
- CIC (capicua transcriptional repressor)
- CSNK1D (casein kinase 1 delta)
- EPN1 (epsin 1)
- PIP5K1C (phosphatidylinositol-4-phosphate 5-kinase type 1 gamma)
- ATN1 (atrophin 1)
- HGS (hepatocyte growth factor-regulated tyrosine kinase substrate)
- INTS1 (integrator complex subunit 1)
- LTBP4 (latent transforming growth factor beta binding protein 4)
- INTS11 (integrator complex subunit 11)
- TELO2 (telomere maintenance 2)
- ZNF358 (zinc finger protein 358)
- BTBD2 (BTB domain containing 2)
- DMPK (DM1 protein kinase)
- SORBS3 (sorbin and SH3 domain containing 3)
- ZDHHC8 (zDHHC palmitoyltransferase 8)
- ARFGAP1 (ARF GTPase activating protein 1)
- MTA1 (metastasis associated 1)
- MED16 (mediator complex subunit 16)
- MIB2 (MIB E3 ubiquitin protein ligase 2)
- SIX5 (SIX homeobox 5)
- NPDC1 (neural proliferation, differentiation and control 1)
- PRX (periaxin)
- SBF1 (SET binding factor 1)
- STRN4 (striatin 4)
- ZNF865 (zinc finger protein 865)
- AP2A1 (adaptor related protein complex 2 subunit alpha 1)
- H1-10 (H1.10 linker histone)
- LTBP3 (latent transforming growth factor beta binding protein 3)
- SLC2A4RG (SLC2A4 regulator)
- PTOV1 (PTOV1 extended AT-hook containing adaptor protein)
- GIPC1 (GIPC PDZ domain containing family member 1)
- SSBP4 (single stranded DNA binding protein 4)
- RAB11B (RAB11B, member RAS oncogene family)
- LZTS2 (leucine zipper tumor suppressor 2)
- SCRIB (scribble planar cell polarity protein)
- MAP3K6 (mitogen-activated protein kinase kinase kinase 6)
- RHOT2 (ras homolog family member T2)
- PKD1 (polycystin 1, transient receptor potential channel interacting)
- SNRNP70 (small nuclear ribonucleoprotein U1 subunit 70)
- GNB2 (G protein subunit beta 2)
- ACAP3 (ArfGAP with coiled-coil, ankyrin repeat and PH domains 3)
- NUCB1 (nucleobindin 1)
- ZMIZ2 (zinc finger MIZ-type containing 2)
- CAPN15 (calpain 15)
- PPP1R12C (protein phosphatase 1 regulatory subunit 12C)
- SCAF1 (SR-related CTD associated factor 1)
- PNPLA2 (patatin like domain 2, triacylglycerol lipase)
- SPPL2B (signal peptide peptidase like 2B)
- TMEM94 (transmembrane protein 94)
- PTPN23 (protein tyrosine phosphatase non-receptor type 23)
- NOP53 (NOP53 ribosome biogenesis factor)
- PLEC (plectin)
- PIGQ (phosphatidylinositol glycan anchor biosynthesis class Q)
- COL6A2 (collagen type VI alpha 2 chain)
- HDAC7 (histone deacetylase 7)
- GLI4 (GLI family zinc finger 4)
- PPDPF (pancreatic progenitor cell differentiation and proliferation factor)
- SF3A2 (splicing factor 3a subunit 2)
- TBC1D17 (TBC1 domain family member 17)
- HSF1 (heat shock transcription factor 1)
- PPP1R16A (protein phosphatase 1 regulatory subunit 16A)
- DVL1 (dishevelled segment polarity protein 1)
- FOXP4 (forkhead box P4)
- FHIP2B (FHF complex subunit HOOK interacting protein 2B)
- TSC2 (TSC complex subunit 2)
- REXO1 (RNA exonuclease 1 homolog)
- TP53I13 (tumor protein p53 inducible protein 13)
- ATXN2L (ataxin 2 like)
- MINK1 (misshapen like kinase 1)
- SH2B1 (SH2B adaptor protein 1)
- MED15 (mediator complex subunit 15)
- FAAP100 (FA core complex associated protein 100)
- LMF2 (lipase maturation factor 2)
- CROCC (ciliary rootlet coiled-coil, rootletin)
- WIZ (WIZ zinc finger)
- FLYWCH1 (FLYWCH-type zinc finger 1)
- LENG8 (leukocyte receptor cluster member 8)
- POLRMT (RNA polymerase mitochondrial)
- PKD1P1 (polycystin 1, transient receptor potential channel interacting pseudogene 1)
- CIZ1 (CDKN1A interacting zinc finger protein 1)
- SELENON (selenoprotein N)
- SYMPK (symplekin scaffold protein)
- LZTR1 (leucine zipper like post translational regulator 1)
- ARHGDIA (Rho GDP dissociation inhibitor alpha)
- TMEM259 (transmembrane protein 259)
- SH3GL1 (SH3 domain containing GRB2 like 1, endophilin A2)
- MXRA8 (matrix remodeling associated 8)
- HSPG2 (heparan sulfate proteoglycan 2)
- PRKCSH (PRKCSH beta subunit of glucosidase II)
- CC2D1A (coiled-coil and C2 domain containing 1A)
- CPSF1 (cleavage and polyadenylation specific factor 1)
- ERF (ETS2 repressor factor)
- NLGN2 (neuroligin 2)
- RFNG (RFNG O-fucosylpeptide 3-beta-N-acetylglucosaminyltransferase)
- NCOR2 (nuclear receptor corepressor 2)
- TAF1C (TATA-box binding protein associated factor, RNA polymerase I subunit C)
- FAM234A (family with sequence similarity 234 member A)
